Gene set: NCVADR RES
Species: Homo sapiens
Database: Enrichr library NCI-60 Cancer Cell Lines
Set type: genes highly expressed in a cancer cell line relative to other lines
Resource: http://biogps.org/downloads/

Genes (225):
TASOR, UBE3B, FOXJ3, RGL2, DRC11, LARP4B, INPP4B, TGM2, IQSEC3, OXA1L, TOX4, EZR, RXRB, ZYX, MAP2K7, TMEM185B, DDX1, CPSF1, APAF1, SSR3, TH, SHARPIN, UBE2J1, BAIAP3, LYRM4,
MAEA, TRIM27, PSG9, GALT, ADK, FBXL6, NOSIP, MBIP, PALS2, EEF1A2, HSF2BP, PPT2, PTPN21, CCDC93, INO80B, ZKSCAN8, PTGER1, CSPP1, PAFAH1B1, ARHGEF12, SIK3, TRAM1, PTPN4, GJC1, CALCOCO1,
RIMS2, GLYR1, NFAT5, BLTP1, CEP164, HBQ1, HDAC5, REC8, EHD1, PCNX1, SEC14L1, ZNF250, CBS, ACTN1, CPZ, EHMT2, GMPR2, ECI1, NAA40, RIPK1, RGS9, CDKAL1, SMAD3, BCKDHB, MTFR1,
CCR10, ATF7IP, NELFE, RFPL1S, YY1, FBXO34, WSB1, ETS1, IL18, GPX3, SYCP1, PPME1, SPTLC2, SLC35A3, KANSL3, JARID2, ASAP1, TMEM121, DESI2, SEMA3D, PIGQ, GALK1, SLC17A5, FN1, OTUD4,
MTO1, PHF1, BAZ2A, HCFC1R1, NCOA2, UBE2W, TRAPPC9, SEPTIN10, CRK, LINC00472, EGLN1, AMOTL2, RTEL1, SLC25A3, MTMR3, PCK2, HSPB2, CHRNB1, PRSS21, DLST, ZNF276, ATP6V1C1, FERMT2, SLC25A23, GGA3,
GRN, CYTH3, FZD2, CDC42EP2, WNK1, OSGEP, EPB41L5, LRRC8E, SCYL2, CNOT4, ANKFY1, PI4K2A, N4BP1, NMT1, TAP2, CLIC4, TCEAL2, PTPRM, MORC2, EHMT1, SEPTIN8, SIM1, PBX2, ABHD17B, MGAT2,
LYPLA1, FHL2, MNAT1, RANBP9, CNOT8, RAD21, UBE2G1, PLCB4, NEFH, EEF1D, EXOSC2, SEMA3E, ZNF16, RDX, HSD17B1, PWP1, ASXL1, KHSRP, ABCB1, KCND1, INTS6, HNRNPF, SOWAHC, MAGEL2, KTN1,
TACR2, LINC03124, ARID4A, MAPK1IP1L, CATSPERZ, FGFBP1, TRIM58, DENND2A, ZNF354A, MT1E, GATC, ARFGEF1, GRAMD2B, SPSB3, CDKN2A, STX5, THOC6, SAV1, RPL13, DUSP3, EXT1, EXOC5, ILRUN, HMGA1, PIP5K1A,
TSPYL5, DMAC2L, CDC42EP4, RHOBTB3, MAP4K5, PRP4K, CAND2, GSPT1, TCP11, PTK2, INPP5K, CSNK2A2, MSLN, DGAT1, DENND3, TNNT2, TANC2, PAX8, CDIP1, PHF3, CAMKK2, RANBP2, SNX16, NYNRIN, EIF5B
